# chemotaxis

Organism: Homo sapiens
Source: Gene Ontology annotations
Aspect: biological process
Evidence codes: IBA biological aspect of ancestor; IDA direct assay; IEA electronic annotation; IGI genetic interaction; IMP mutant phenotype; ISS sequence or structural similarity; NAS non-traceable author statement; TAS traceable author statement

The directed movement of a motile cell or organism, or the directed growth of a cell guided by a specific chemical concentration gradient. Movement may be towards a higher concentration (positive chemotaxis) or towards a lower concentration (negative chemotaxis).

Genes annotated directly (79):
- CMKLR1 (chemerin chemokine-like receptor 1): involved in, IDA PMID:14530373; TAS PMID:9425281; IBA
- CCL7 (C-C motif chemokine ligand 7): involved in, TAS PMID:9780207
- PLAUR (plasminogen activator, urokinase receptor): involved in, TAS PMID:10749881
- MAP2K1 (mitogen-activated protein kinase kinase 1): involved in, TAS PMID:10570282
- CCR6 (C-C motif chemokine receptor 6): involved in, TAS PMID:11001880; IMP PMID:12081481; IDA PMID:20068036; IEA
- CCR4 (C-C motif chemokine receptor 4): involved in, TAS PMID:7642634; IEA
- CCL16 (C-C motif chemokine ligand 16): involved in, TAS PMID:9642106
- RNASE2 (ribonuclease A family member 2): involved in, IDA PMID:12855582; IBA
- CCL11 (C-C motif chemokine ligand 11): involved in, TAS PMID:10706854
- LECT2 (leukocyte cell derived chemotaxin 2): involved in, TAS PMID:8877413
- CCL24 (C-C motif chemokine ligand 24): involved in, TAS PMID:9104803
- HRAS (HRas proto-oncogene, GTPase): involved in, TAS PMID:10848592
- DEFA1 (defensin alpha 1): involved in, TAS PMID:10914484
- XCR1 (X-C motif chemokine receptor 1): involved in, TAS PMID:9632725; IEA
- ACKR4 (atypical chemokine receptor 4): involved in, TAS PMID:10706668; IEA
- CCR1 (C-C motif chemokine receptor 1): involved in, NAS PMID:15474493; IEA
- C5 (complement C5): involved in, TAS PMID:10820279; IEA
- PROK2 (prokineticin 2): involved in, IDA PMID:12604792
- FPR1 (formyl peptide receptor 1): involved in, TAS PMID:10857861
- MAPK1 (mitogen-activated protein kinase 1): involved in, TAS PMID:10706854
- CCR9 (C-C motif chemokine receptor 9): involved in, TAS PMID:10640743; IEA
- CCL26 (C-C motif chemokine ligand 26): involved in, TAS PMID:10373330
- FOSL1 (FOS like 1, AP-1 transcription factor subunit): involved in, TAS PMID:10918580
- CXCL14 (C-X-C motif chemokine ligand 14): involved in, TAS PMID:10049774
- FGF2 (fibroblast growth factor 2): involved in, TAS PMID:10848592
- CXCL2 (C-X-C motif chemokine ligand 2): involved in, TAS PMID:2643119; IEA
- CXCL16 (C-X-C motif chemokine ligand 16): involved in, NAS PMID:11290797; IEA
- CCL15 (C-C motif chemokine ligand 15): involved in, TAS PMID:9600961
- CCL28 (C-C motif chemokine ligand 28): involved in, TAS PMID:10781587
- S1PR1 (sphingosine-1-phosphate receptor 1): involved in, ISS; IEA
- CXCL5 (C-X-C motif chemokine ligand 5): involved in, TAS PMID:10820279; IEA
- CCL27 (C-C motif chemokine ligand 27): involved in, TAS PMID:10588729
- CCR2 (C-C motif chemokine receptor 2): involved in, TAS PMID:10623817; IEA
- CXCL6 (C-X-C motif chemokine ligand 6): involved in, TAS PMID:9164944; IEA
- CCL18 (C-C motif chemokine ligand 18): involved in, TAS PMID:9192897
- CXCR3 (C-X-C motif chemokine receptor 3): involved in, TAS PMID:10903763; IEA
- PTAFR (platelet activating factor receptor): involved in, TAS PMID:10601267; IEA
- CCL17 (C-C motif chemokine ligand 17): involved in, TAS PMID:9743322
- PLP2 (proteolipid protein 2): involved in, NAS PMID:15474493
- CCL3 (C-C motif chemokine ligand 3): involved in, IDA PMID:10679098
- CXCL1 (C-X-C motif chemokine ligand 1): involved in, TAS PMID:10820279; IEA
- CCL1 (C-C motif chemokine ligand 1): involved in, TAS PMID:9417093; IEA
- CXCR2 (C-X-C motif chemokine receptor 2): involved in, IDA PMID:10725748; IEA
- CCR5 (C-C motif chemokine receptor 5): involved in, TAS PMID:10741397; IEA
- DEFB1 (defensin beta 1): involved in, TAS PMID:10521347
- CXCL10 (C-X-C motif chemokine ligand 10): involved in, TAS PMID:10903763; IDA PMID:12782716; IEA
- MAPK14 (mitogen-activated protein kinase 14): involved in, TAS PMID:10706854
- CCL13 (C-C motif chemokine ligand 13): involved in, TAS PMID:9195948
- CCL5 (C-C motif chemokine ligand 5): involved in, NAS PMID:1380064
- PLAU (plasminogen activator, urokinase): involved in, TAS PMID:10749881
- CCRL2 (C-C motif chemokine receptor like 2): involved in, TAS PMID:9473515; IEA
- SPN (sialophorin): involved in, TAS PMID:10753822
- DEFB4A (defensin beta 4A): involved in, TAS PMID:10521347; IDA PMID:20068036
- CCL8 (C-C motif chemokine ligand 8): involved in, TAS PMID:9468473
- LTB4R2 (leukotriene B4 receptor 2): involved in, TAS PMID:10889186
- CXCL12 (C-X-C motif chemokine ligand 12): involved in, TAS PMID:12782716; IEA
- CX3CR1 (C-X3-C motif chemokine receptor 1): involved in, TAS PMID:10754298; IGI with UniProtKB:O55145 PMID:16019082; IEA
- OR10J5 (olfactory receptor family 10 subfamily J member 5): involved in, ISS; IEA
- CCL22 (C-C motif chemokine ligand 22): involved in, TAS PMID:10861057
- L1CAM (L1 cell adhesion molecule): involved in, TAS PMID:19909241
- CXCL8 (C-X-C motif chemokine ligand 8): involved in, TAS PMID:12782716; IEA
- ANOS1 (anosmin 1): involved in, TAS PMID:8842728
- PTGDR2 (prostaglandin D2 receptor 2): involved in, IDA PMID:11208866
- FPR2 (formyl peptide receptor 2): involved in, TAS PMID:9054386
- CCL20 (C-C motif chemokine ligand 20): involved in, TAS PMID:10438902; IDA PMID:20068036; IEA
- CCR8 (C-C motif chemokine receptor 8): involved in, TAS PMID:10910894; IEA
- CXCL9 (C-X-C motif chemokine ligand 9): involved in, TAS PMID:10903763; IDA PMID:12782716; IEA
- PIK3CB (phosphatidylinositol-4,5-bisphosphate 3-kinase catalytic subunit beta): involved in, TAS PMID:10570282
- CX3CL1 (C-X3-C motif chemokine ligand 1): involved in, IDA PMID:21829356; IMP PMID:23125415
- CCL2 (C-C motif chemokine ligand 2): involved in, TAS PMID:10623817
- NCKAP1L (NCK associated protein 1 like): involved in, IDA PMID:16417406
- CCL25 (C-C motif chemokine ligand 25): involved in, TAS PMID:10640743
- CXCL11 (C-X-C motif chemokine ligand 11): involved in, TAS PMID:10233762; IDA PMID:12782716; IEA
- C5AR1 (complement C5a receptor 1): involved in, TAS PMID:10352266; IEA
- PLD1 (phospholipase D1): involved in, TAS PMID:10848592
- CCR3 (C-C motif chemokine receptor 3): involved in, TAS PMID:10201960; IEA
- RALBP1 (ralA binding protein 1): involved in, TAS PMID:10848592
- CCL23 (C-C motif chemokine ligand 23): involved in, TAS PMID:9104803
- RALA (RAS like proto-oncogene A): involved in, TAS PMID:10848592

Genes annotated directly: involved in, IEA (17):
- CXCR5 (C-X-C motif chemokine receptor 5)
- PF4 (platelet factor 4)
- ACKR2 (atypical chemokine receptor 2)
- CXCL13 (C-X-C motif chemokine ligand 13)
- CXCL3 (C-X-C motif chemokine ligand 3)
- ACKR3 (atypical chemokine receptor 3)
- C5AR2 (complement C5a receptor 2)
- CCR7 (C-C motif chemokine receptor 7)
- CXCR6 (C-X-C motif chemokine receptor 6)
- CCR10 (C-C motif chemokine receptor 10)
- CXCR4 (C-X-C motif chemokine receptor 4)
- PPBP (pro-platelet basic protein)
- PF4V1 (platelet factor 4 variant 1)
- CXCR1 (C-X-C motif chemokine receptor 1)
- C3AR1 (complement C3a receptor 1)
- CCL21 (C-C motif chemokine ligand 21)
- KIT (KIT proto-oncogene, receptor tyrosine kinase)

Genes annotated directly: involved in, IBA (5):
RAC2 RNASE3 MACO1 FER FES

Further genes annotated to more specific terms (204):
ABCC1, ADAM8, ADGRE2, AGR2, AGTR1, ALKBH1, ALOX5, ANGPT1, ANXA1, APOA1, APP, ARHGEF16, ARRB2, AZU1, BCAR1, BIN2, BMP4, BSG, C3, CALCA, CCL14, CCL19, CCL3L1, CCL4, CCL4L1,
CCN3, CD300H, CD4, CH25H, CHGA, CKLF, CMTM1, COLEC10, CORO1A, CORO1B, CORO1C, CREB1, CTSG, CXADR, CXCL17, CYP7B1, DEFA4, DEFB103A, DEFB104A, DEFB109B, DEFB110, DEFB114, DEFB130A, DEFB130B, DEFB133,
DOCK4, DPEP1, DPP4, EDN2, EDN3, EDNRB, EFNA5, EGR3, ELMO1, ELMO2, ELMO3, ENG, EPHA2, EPHA7, EPHB1, FFAR2, FGF10, FGF7, FGF8, FLRT2, FLRT3, FLT1, GAB1, GAS6, GBF1,
GDNF, GNA14, GPNMB, GPR15LG, GPR183, GPR25, GPR35, HBEGF, HGF, HMGB1, HMGB2, HOXB9, HSD3B7, IL10, IL16, IL17RA, IL17RC, IL6, IL6R, ITGA1, ITGAV, ITGB2, ITGB3, JAML, LEF1,
LGALS3, LGR6, LPAR1, LYST, MDK, MET, MIF, MMP2, MSMP, MT-RNR2, NINJ1, NR4A1, NRG1, NRG3, NRP1, NTF3, NTN1, PARVA, PDE4B, PDGFA, PDGFB, PDGFRA, PDGFRB, PGF, PIK3CA,
PIK3CD, PIK3CG, PIKFYVE, PIP5K1A, PIP5K1C, PLA2G1B, PLCB2, PLEC, PLEKHG5, PLXNA3, PLXNA4, PLXNB3, PPIA, PPIB, PRKCD, PRKCQ, PTN, PTPRJ, PTPRO, RAB13, RAC1, RAC3, RHOA, RHOG, ROBO1,
RPS19, RYK, S100A12, S100A4, S100A8, S100A9, SAA1, SBDS, SCG2, SCRIB, SEMA3A, SEMA3B, SEMA3C, SEMA3D, SEMA3E, SEMA3F, SEMA3G, SEMA4A, SEMA4B, SEMA4C, SEMA4D, SEMA4F, SEMA4G, SEMA5A, SEMA5B,
SEMA6A, SEMA6B, SEMA6C, SEMA6D, SEMA7A, SLAMF8, SLC12A2, SLIT1, SLIT2, SLIT3, SRP54, SYK, TAFA4, TGFB2, TNFRSF11A, TNFSF11, TREM1, TRPM2, TRPM4, TSC2, UNC5C, VEGFA, VEGFB, VEGFC, VEGFD,
WNT5A, WNT7B, XCL1, XCL2

Identifier: GO:0006935
Synonyms: taxis in response to chemical stimulus
Parent terms: is a taxis; part of response to chemical
Child terms with annotated genes: chemotaxis to arachidonate (1); positive chemotaxis (53); negative chemotaxis (43); cell chemotaxis (202)
